Organism: Mus musculus
Source: Mouse Genome Informatics, Mammalian Phenotype annotations of single-gene genotypes

Genes whose perturbation gives this phenotype (3):
- Edn1 (endothelin 1): Edn1<tm1Utj>/Edn1<tm1Utj> PMID:8152482
- Ednra (endothelin receptor type A): Ednra<tm1Ywa>/Ednra<tm1Ywa> PMID:9449664
- Msx1 (msh homeobox 1): Msx1<tm1Bero>/Msx1<tm1Bero> PMID:9256350

Phenotype: cleft chin
incomplete fusion of the chin; usually a fissure
Identifier: MP:0000114
Parent terms: is a abnormal chin morphology
